Organism: Homo sapiens
Source: Harmonizome dataset GeneRIF Biological Term Annotations
Set type: biological term
Association: gene-biological term associations from literature-supported statements describing functions of genes
Measurement: association by literature curation

Genes (98):
PTEN, CSNK2A1, NAMPT, CASP3, SLC22A1, H2AX, ABCC1, TERT, EIF2A, FIP1L1, PDGFB, EPHB4, CXCL8, CSF1R, BCR, KRAS, NUP214, CBL, CYP3A5, CDH5, AHI1, CD34, LYN, IL6, BCL2L1,
NFE2L2, WT1, PRTN3, BCL2L11, LEP, KCNIP3, SERPINF2, CUEDC2, STAT5A, AGT, ABL1, MIR212, SLC22A5, TERC, MYC, EIF5A, RUNX2, ERCC1, ABCB1, KIF11, GSAP, SLCO1B3, IFNG, KCNH2, KDR,
SLCO1A2, KIT, JAK2, MKI67, PECAM1, FOXO3, PTPN2, EGFR, ABCG2, GSTT1, SPARC, PDGFRB, PROM1, VEGFA, STAT3, SPHK1, GSK3B, CYP2B6, PTGS2, AKT1, PRDM16, SRC, POU2F1, XPC, MIR199B,
MIR328, LCN2, PTHLH, RUNX1, BIRC5, ORM1, ACE, HTRA2, CRKL, SLC22A4, MDK, XIAP, TP53, LCK, ABCC10, MIR320A, REN, PTPN1, PDGFRA, GAB2, CTNNB1, RPS27A, ADIPOR1

Gene set: imatinib
